Follicular B cell, Colon, Colon Cancer
Homo sapiens, CellMarker 2.0

Cell Ontology: CL:0000843
Papers: Single-cell transcriptomic profiling unravels the adenoma-initiation role of protein tyrosine kinases during colorectal tumorigenesis. Signal transduction and targeted therapy 2022 (PMID 35221332)
Tissue: Colon
Condition: Colon Cancer

Marker genes (1):
- MS4A1 (membrane spanning 4-domains A1): experiment (PMID 35221332)
